Organism: Pseudomonas aeruginosa PAO1
Source: Gene Ontology annotations
Aspect: molecular function
Evidence codes: IBA biological aspect of ancestor; IEA electronic annotation

Genes annotated directly (1):
- kynU: enables, IEA; IBA

GO term: kynureninase activity
Catalysis of the reaction: L-kynurenine + H2O = anthranilate + L-alanine + H+. Also acts on 3'-hydroxykynurenine and some other (3-arylcarbonyl)- alanines.
Identifier: GO:0030429
Parent terms: is a hydrolase activity, acting on carbon-carbon bonds, in ketonic substances
